Transcription factor: DLX6 (distal-less homeobox 6)
Species: Homo sapiens
Database: ChEA3, GTEx co-expression library
Content: the 300 genes whose expression follows the factor's most closely across GTEx samples

Co-expressed genes (300):
DRD1, LINC01551, PTPN5, PPP1R1B, PCP4, PDE1B, GNG7, GPR6, ARPP21, GNAL, ANO3, GPR88, HPCA, GAD2, SYNDIG1L, OTOF, KCNH4, TUNAR, NSG2, HTR6, ARPP19, DGKB, SLC32A1, OBSCN-AS1, CYP46A1,
LINC02304, LAMP5, RGS14, NCDN, TMBIM7P, KCTD17, LINC02525, SOWAHA, JAKMIP1, CAMKV, SPEF1, DCTN1-AS1, HTR2C, LINC01616, RGS9, ANKRD34B, SP9, RASD2, INSYN2A, PPP3CA, NGEF, YJEFN3, HTR1D, SYNPR, ST8SIA3,
AKAP5, LINC02299, LINC00290, RPRML, CHRM4, PDE10A, CACNG4, GPR52, CACNA1E, PENK, DACT2, GABRA4, FBXL16, CORT, SH2D5, TAC1, LRTM2, HS3ST5, WNT8A, LRRC7, RESP18, FAM237A, SLC35D3, ANKRD63, SOX1-OT,
SIX3-AS1, GPR149, NECAB2, CNMD, LRRTM1, ACTR3B, LRRC10B, TMEM158, LMF1, MAPK1, CFAP20DC-AS1, POU3F4, B3GALT5-AS1, CTXN1, C1QTNF4, STRIP2, PRMT8, ATP2B1, SCN4B, SLC25A23, KCNA4, KHDC1L, HRH3, BCR, GPR139,
HSPBP1, ADORA2A, RIC8B, LINC01951, EFNB3, LINC01250, C4orf50, SIX3, PCP4L1, GPR158-AS1, KLHL35, GRIN2B, IMPG1, ELMOD1, ADISSP, LINC00523, PIANP, DRD3, KCNF1, PDYN, RAB40B, MZT1, C6orf141, AMBN, PDE7B,
KIRREL3, ENTPD3, PPP2R2B, CNNM1, PRKCB, GABRA5, CXXC4-AS1, COCH, WASF1, THRA, AP1S1, PPP3R1, FAM171A1, GAD1, PLPPR1, DACH2, ISLR2, SMIM45, TSPAN7, KCNAB1, SHISA7, LIN28B-AS1, KCTD4, ARF3, KCNQ3,
RGS8, LGI1, GPR12, CENPVL1, FOXG1, ANKS1B, RGS20, SNX32, LINC01122, WNT10B, HABP4, PLPPR4, ABI2, HIPK4, LINC02346, NETO1, BAIAP2-DT, SYT5, GRM3, CDH8, PLPPR3, PPP1R16B, RAPGEF4-AS1, KCNIP1, RIMS4,
GPC5, LMTK3, HCN2, NETO2, DRD2, SORCS3, EPHX4, SLC1A2, HAR1B, LZTS1, DISP3, PPP1R7, SHISA9, KHDRBS2, LRRN1, KLF16, DLGAP3, OPRK1, DCX, FKBP1B, PPP4R4, ARNT2, MSANTD1, CAMK1G, FAT3,
CHAT, CRACDL, PSD, GABRB3, LRRTM3, ITPKA, ARHGEF9, STK32C, GSG1L, CELF5, CCDC106, PCDH10, MYT1L, KNCN, CENPVL3, PLCB1, PRKCG, SNTG1, SEZ6, ATP2B1-AS1, LINC02249, CSRNP3, TCAF1, JPH4, SIPA1L1,
PTPRN2, DLGAP2, SV2C, ICAM5, PJA1, WNT1, TOMM70, CIT, ADGRB2, SNN, PPP2R2C, DLG4, DTNBP1, LINC02282, GPR27, FRRS1L, GNAO1, CPNE5, CHRM1, CDK5R2, PCDH11X, GABRA2, GRIA3, CGREF1, PCDH8,
LINGO3, EHMT2, ROBO2, SERP2, CPLX1, ZMAT4, RGS7, EYA1, KCNK4, AJAP1, VSTM2A, TAS2R1, INHBA-AS1, CDK5, LRRTM2, CLVS1, CSMD3, ZNF571-AS1, KCTD1, CDK17, SIK3, ERICH3, CDH4, CACNA2D3, PLPPR5,
MLF2, THY1, GABBR1, PREPL, ARHGEF4, KCTD13, LMO3, RBFOX1, C2CD2L, DLL3, C2orf80, MMD, FAM171B, PRR7, KCNIP2, GPR101, PCDHGC5, TMEFF1, ASPHD2, NRSN1, AKAP11, PHYHIP, BTBD10, LINC01516, CALM3
